Organism: Homo sapiens
Source: miEAA, miRPathDB GO Biological process mature

microRNAs (3):
- hsa-miR-128-3p
- hsa-miR-182-5p
- hsa-miR-548at-5p

microRNA set: intracellular mRNA localization
